Disease: vitamin D-dependent rickets type 1A
Species: Danio rerio
Database: Alliance of Genome Resources disease annotations
Description: A vitamin D-dependent rickets that is characterized by abnormally low levels of calcitriol and that has material basis in mutation in the gene encoding 25-hydroxyvitamin D3-1-alpha-hydroxylase (CYP27B1) on chromosome 12q13.
Identifier: DOID:0080886
Synonyms: 1-alpha, 25-hydroxyvitamin D3 deficiency, selective; 1-alpha-hydroxylase deficiency; 25-Hydroxycholecalciferol-1-Hydroxylase Deficiency; CYP27B1-RELATED CONDITION; PDDR1A; PDDR IA
Parent terms: is a autosomal recessive disease; is a vitamin D-dependent rickets
Evidence codes: IEA electronic annotation

Associated genes (1):
- cyp27b1 (cytochrome P450 family 27 subfamily B member 1): implicated via orthology, IEA based on CYP27B1 (Hsa), Cyp27b1 (Rno)
